# ZNF783 (zinc finger protein 783)

Organism: Homo sapiens
Source: ChEA3 tissue library, urinary
Content: genes co-expressed with the factor in samples of this tissue

Co-expressed genes (300):
CEP250, PRSS53, ICAM5, STX16, DAGLB, QPCTL, STAG3, LRRC8E, MTSS2, PLEKHG4, TEX19, FBXO41, IGFN1, SLC9A5, ARHGAP40, INHBE, HCG4B, TOP3B, SGSH, PLXNA3, DHX34, AGAP3, ZFP64, RBCK1, ZNF274,
ANKZF1, ASXL1, RBM33, SLC22A31, FOXE1, RTEL1-TNFRSF6B, IRX4, GRIPAP1, RP4-800G7.3, PIGG, GTPBP2, CPNE7, PCSK9, SMC1B, TPRA1, ARFGAP1, DENND4B, TMEM74B, TCAM1P, SYMPK, CBX8, PPP2R3B, MAPK8IP3, HLA-K, PBX4,
DPH7, LONRF2P1, PGS1, SLCO4A1, ARHGEF4, RP11-261C10.7, SLC35H1, MAPK12, NUMBL, CELSR3, ZNF496, AMPD2, IL23A, FHOD1, APC2, FAM156A, ASIC1, CPD, HSD17B7P2, RP11-206L10.2, UNC13A, AC093838.4, DUSP5P1, GGT7, ZNF335,
PABPC1L, LTBP4, SNAPC4, LRSAM1, HPS4, HLA-H, TAFAZZIN, SPEG, CHKB-CPT1B, GOLGA3, GMEB2, GGA3, SCARF1, LRP5L, KDM4B, POLL, ZXDC, GGA1, PPRC1, PPP1R3G, ZNF276, VGF, SIN3B, TPCN1, TBC1D20,
ITGA3, NPHP4, CNTNAP1, PTPRS, PRKRIP1, MSH5, ZDHHC7, GOLGA8A, LEMD2, SUGP2, FOXK1, DIDO1, TMEM178B, RP11-274B21.3, WDR27, DLL3, ZNF212, SH3GL1P1, ATAD3B, ABCC10, MOGS, ACTG1P4, GIGYF1, ASAP3, HS3ST3A1,
GMPPB, SBF1, YEATS2, TNFSF9, MAP3K9, MORC2, ZNF707, QSOX2, PLEKHM1P1, MLXIP, NPDC1, USP36, CEBPB, TTLL3, ZNF786, CTD-2192J16.22, NSUN5P1, ZNF692, TRIB3, CC2D1A, MTG2, MZF1, EMC1, MICAL3, B3GNT4,
RPL32P3, SYCP2, CYBC1, CLEC11A, CAPN10, FBXL8, C1orf159, TRIM11, TLE1, LENG8, TJAP1, DLK2, STK35, FOXG1, EP400P1, DNM1, MTHFSD, SRRM5, PAN2, KLHDC4, ZNF526, NPC1, SRPK3, GSDMB, AGRN,
IGHMBP2, KIFC2, TMEM120B, TMPRSS9, PIDD1, PLXNB3, SLC35E2A, GPC2, NPTXR, XYLT2, SULT4A1, ENTPD6, UQCC1, ZNF646, CCNL2, BRF1, MRI1, AC090945.1, RP4-800G7.2, EP400, GTPBP3, ADGRB2, HM13, APBA3, TAS2R5,
TONSL, TNK2, SS18L1, SLN, MAVS, MAU2, SMYD4, DDX51, FKBP10, NOM1, LRRN4, SEZ6L2, WFDC10B, SEC16A, SUN1, TBC1D3L, IGSF8, RNF215, GTF2IP20, RFT1, KLHL17, SPRN, DNHD1, CSNK1D, TTI1,
DOT1L, LENG9, SLC35E1, BAZ2A, MYO19, PIP5KL1, ADRB2, ANO9, MNMIP1, ATG2A, NKX2-4, ABCA7, PODXL2, TUBGCP6, SIGLEC15, RP11-274B21.4, GMIP, WRAP73, ZNF343, MLPH, UCN, PHF8, PPP1R15B, C10orf55, SEC31B,
ITPKA, SCD, PTGFRN, UNKL, MGAT5B, GPR156, KRI1, HDAC10, XRCC3, MIIP, SHOX2, MAN1B1, ANGPTL4, KIAA0513, IRF3, FAM157A, GTF2IRD1, GCN1, ATG16L2, WFDC3, INTS11, SIRT7, NDOR1, TARBP1, CPNE1,
SREBF2, TMEM44, VHL, UCKL1, TRPV3, PASK, ZSCAN25, AMIGO2, ADAMTS13, OSBPL2, ACTMAP, DRC10, ISM1, CDRT4, AP5Z1, INF2, POM121C, DAZAP1, NCKAP5L, ADCY3, GPR143, TM9SF4, KAT2A, LDLR, BAIAP2L1
